Organism: Homo sapiens
Source: Harmonizome dataset HMDB Metabolites of Enzymes
Set type: metabolite
Association: protein-metabolite associations by manual literature curation
Measurement: association by literature curation

Genes (34):
APOA1, APOA4, APOA5, APOB, APOC3, APOE, CD36, CEL, CES1, CETP, CPT1A, CPT1B, CPT2, DGAT1, DGAT2, LIPA, LIPC, LIPE, LIPF, LIPG, LPL, MGLL, MOGAT1, MOGAT2, MOGAT3,
MTTP, P4HB, PLB1, PNLIP, PNLIPRP1, PNLIPRP2, PNPLA3, PNPLA4, SLC27A1

Gene set: TG(15:0/18:2(9Z,12Z)/18:3(9Z,12Z,15Z))
Link: http://www.hmdb.ca/metabolites/HMDB43417
